Gene list: MC1568
Species: Homo sapiens
Database: Harmonizome dataset CTD Gene-Chemical Interactions
Link: http://ctdbase.org/detail.go?type=chem&acc=C577554
Set type: chemical
Association: gene-chemical associations by manual literature curation
Measurement: association by literature curation

Genes (7):
IL6, CASP3, TNF, SP3, IL2, IFNG, CD69
